Macrophage colony-stimulating factor 1 receptor (CSF1R)
Therapeutic Target Database, successful target

Gene: CSF1R
Synonyms: Proto-oncogene c-Fms; M-CSF-R; FMS; CSF-1R; CSF-1-R; CSF-1 receptor; CD115
Class: Kinase
EC number: EC 2.7.10.1
Function: Promotes the release of proinflammatory chemokines in response to IL34 and CSF1, and thereby plays an important role in innate immunity and in inflammatory processes. Plays an important role in the regulation of osteoclast proliferation and differentiation, the regulation of bone resorption, and is required for normal bone and tooth development. Required for normal male and female fertility, and for normal development of milk ducts and acinar structures in the mammary gland during pregnancy. Promotes reorganization of the actin cytoskeleton, regulates formation of membrane ruffles, cell adhesion and cell migration, and promotes cancer cell invasion. Activates several signaling pathways in response to ligand binding. Phosphorylates PIK3R1, PLCG2, GRB2, SLA2 and CBL. Activation of PLCG2 leads to the production of the cellular signaling molecules diacylglycerol and inositol 1,4,5-trisphosphate, that then lead to the activation of protein kinase C family members, especially PRKCD. Phosphorylation of PIK3R1, the regulatory subunit of phosphatidylinositol 3-kinase, leads to activation of the AKT1 signaling pathway. Activated CSF1R also mediates activation of the MAP kinases MAPK1/ERK2 and/or MAPK3/ERK1, and of the SRC family kinases SRC, FYN and YES1. Activated CSF1R transmits signals both via proteins that directly interact with phosphorylated tyrosine residues in its intracellular domain, or via adapter proteins, such as GRB2. Promotes activation of STAT family members STAT3, STAT5A and/or STAT5B. Promotes tyrosine phosphorylation of SHC1 and INPP5D/SHIP-1. Receptor signaling is down-regulated by protein phosphatases, such as INPP5D/SHIP-1, that dephosphorylate the receptor and its downstream effectors, and by rapid internalization of the activated receptor. Tyrosine-protein kinase that acts as cell-surface receptor for CSF1 and IL34 and plays an essential role in the regulation of survival, proliferation and differentiation of hematopoietic precursor cells, especially mononuclear phagocytes, such as macrophages and monocytes.

Drugs by highest clinical status
Approved: Pexidartinib
Phase 3: Sulfatinib (inhibitor)
Phase 2: AMB-05X; ARRY-382 (inhibitor); BLZ-945 (antagonist); Cabiralizumab (antagonist)
Phase 1/2: DCC-3014; FPA-008
Phase 1: SNDX-6352 (antagonist); DCC-3014 (inhibitor); Axatilamab; ABSK021; EI1071; PLX7486 (inhibitor); TPX-0022
Patented: PMID28270010-Compound-Figure24-a (inhibitor); Pyridine derivative 20 (inhibitor); Pyridine derivative 21 (inhibitor); Pyridine derivative 22 (inhibitor); Pyridine derivative 19 (inhibitor); Pyridine derivative 18 (inhibitor)
